# mast cell chemotaxis

Organism: Rattus norvegicus
Source: Gene Ontology annotations
Aspect: biological process
Evidence codes: IDA direct assay; IMP mutant phenotype; ISO sequence orthology; ISS sequence or structural similarity

The movement of a mast cell in response to an external stimulus.

Genes annotated directly (5):
- Ccl11 (C-C motif chemokine ligand 11): involved in, IDA PMID:12413953
- Ccr3 (C-C motif chemokine receptor 3): involved in, IMP PMID:12413953
- Chga (chromogranin A): involved in, ISS; ISO
- Kit (KIT proto-oncogene receptor tyrosine kinase): involved in, ISO
- Rac1 (Rac family small GTPase 1): involved in, IMP PMID:12413953

Identifier: GO:0002551
Parent terms: is a leukocyte chemotaxis; is a mast cell migration
